Transcription factor: NFAT5 (nuclear factor of activated T cells 5)
Species: Homo sapiens
Database: ChEA3 tissue library, lymphatic
Content: genes co-expressed with the factor in samples of this tissue

Co-expressed genes (300):
STK4, OR7A5, KMT2A, AGO2, TET2, ZNF571, OPRM1, RP11-646I6.3, HIVEP2, FABP7, PRDM7, PRDM2, C13orf42, KAT6A, PHLPP2, HIF1A, DNAJC19P5, IDS, TIAM2, MTRNR2L6, ZEB1, GTF2IP7, RPS6KB1, IGKJ2, IGKJ1,
RP11-576N17.3, KMT2E, EIF2AK3, DCUN1D2, GADL1, BACH2, SIPA1L1, DYNAP, CD44, PATL1, CFL1P1, OVCH1, MTRNR2L11, CCDC148, EP300, PDK1, AC074338.4, AC024560.3, RFX7, EPS15P1, OLA1P3, IGKV3D-7, TMF1, POLK, RP1-261D10.1,
USP3, AKR1B15, SESN3, PHACTR2P1, REL, CDK12, IQCF3, TTBK2, RP5-1063M23.3, MTRNR2L10, RP11-1277A3.2, OTUD4, ZNF398, RP11-62J1.3, ZNF37A, SULT1C5P, SLC12A6, ZNF141, PIAS1, RP11-484L7.2, IGHJ3, KMT2C, TRAJ35, RP11-1113L8.6, ZNF701,
NAF1, ZNF28, AKAP13, TPP1, FBXL20, STAM, MTRNR2L7, PRDM4, RP11-23J18.1, CLLU1, USF3, GATAD2B, NPAT, BRAF, LRRC37A15P, SETD2, IGHV6-1, DUXAP7, IGKJ4, ASH1L, ANKRD42, PATE4, RP11-226E21.4, CTD-2568A17.1, MTRNR2L1,
CTD-2083E4.5, MTRNR2L8, KAT6B, RPL23AP55, ZNF747, RP11-465B22.3, BRD10, KRAS, HIVEP1, ATXN7, EREG, RSBN1, RP11-14I17.1, TET3, RP1-128O3.5, CD55, SPATA17, DDHD1, AC131263.1, REDIC1, HLA-U, PRRC2C, MED13, ZNF460, RP11-665C16.1,
IL1RN, PHF3, MKLN1, CTTNBP2NL, SPOPL, SRGAP1, YLPM1, TAB2, ARID5B, IGKV3-20, RP11-603J24.9, ACOT11, LHFPL5, INO80D, RP11-10O17.1, MRPL53P1, JARID2, RPL23AP51, IL1B, PHC3, IGKV1-6, TAB3, MAPK1IP1L, ANGPTL7, SPEN,
HLA-L, BAZ1A, VSTM2A, ATF7, AKT3, RPL13P6, RALGAPA1, GTF2IP12, CTD-2017C7.3, LCOR, C4orf17, DNAJB7, RPL21P123, AKAP11, RNF2, NCOR1, TACR2, RP11-484L7.1, ATP5MFP6, LRRC37B, SRARP, NECTIN4-AS1, B4GALT1, ACVR2A, GPATCH2L,
RLF, RP11-113K21.1, TXNL4B, XRN1, PRDM14, SEC24A, SPDYE5, NSD3, TRAJ32, RP11-18B3.2, MTRNR2L2, QRSL1P3, CTD-2010I16.1, CCDC83, ZNF43, CTD-2311M21.2, FAM47E, RPS16P5, NPAP1, ZNF174, AC140076.1, RCAN3, DDI2, RP11-712B9.6, RPL13P4,
MTRNR2L12, TLR2, DSC1, AC004824.1, AC004824.2, AL365202.1, EMSY, SPATA1, IGFL4, AC010733.5, AC156455.2, TYW5, FOXP1, IGKJ3, RP11-455G16.1, IGBP1P1, CTD-2381F24.1, LRRC74B, CDC42SE2, LRRC37A16P, NDE1, SENP8, MYADM, USP24, DLEU1,
RP11-288K12.1, B4GALNT2, RP11-392O18.2, MTRNR2L5, RP11-201O14.2, RP11-677N16.1, ERO1A, ZHX2, GOLGA5P1, MAP2K1, KLF3, AFF1, PPFIA1, TULP4, KCTD21, IL2RA, ZNF774, RP11-353N4.5, SLC35F4, SHC4, FGF13, TPM3P7, SMAD3, RP11-274B21.1, RP11-662B19.1,
PPP3CC, ZNF267, RP3-425C14.6, CXCL5, TMOD3, HSD3BP4, IGHJ4, TPH2, BEAN1, ERVFRD-1, CTA-276O3.4, AKR1B10P2, RP11-188C12.2, NPM1P26, SHOC1, MOCS3, LYPD5, HOOK3, SYT15, SERPINB2, BMS1P17, RP11-9J18.1, H2AZP4, AP000936.1, ZNF574,
KIAA2012, CCR7, RNMT, GJD4, SAMD8, PDZD9, MTCO3P23, NYAP2, TDRD6, RNF103, FBXO24, RPL18P10, SP1, CLOCK, BCOR, CPLX4, RNF38, GNA13, PROX2, CHMP1B2P, PRDX3P1, CREB3L2, RP11-144C15.1, RP11-349G13.1, RP11-162G10.1
